positive regulation of locomotion (GO:0040017)
Danio rerio, FishEnrichr library GO Biological Process GeneRIF Predicted zscore

Set type: genes predicted for the term from their co-expression with genes already linked to it

Genes (76):
septin9a, wls, efnb2b, rab11a, ednraa, rbp3, gpc4, cemip2, fzd2, dtnba, creb3l2, wnt5b, sox9a, vangl2, gli2b, ajuba, dusp6, plod1a, stra6, ptgs2a, kdm6ba, aplnra, pard6gb, hey1, amotl2a,
hmcn2, ybx1, epha4a, hes1, csnk1da, prpf8, epas1b, lamb1a, trpv4, inppl1a, boc, klf6a, fgfr1a, sox5, rock2a, igf2bp1, fzd7a, mdka, jam3b, col18a1a, yap1, gata5, vclb, frem1b, cav1,
myo18ab, prdm5, akt2, itga8, myh10, cad, ctnna1, ephb4b, krt8, foxc1a, cdon, ewsr1a, fgfr2, ackr3b, ephb4a, zeb1b, net1, fbn3, sulf1, plxnb2a.1, gli2a, cdh5, tgfb3, cdh2, notch3,
tp53bp2a
